Set: proton transport (GO:0015992)
Species: Caenorhabditis elegans
Database: WormEnrichr library GO Biological Process GeneRIF
Set type: genes linked to the term through PubMed papers that mention both

Genes (13):
daf-2, let-363, vha-6, pept-1, deg-1, clh-3, vha-5, pbo-1, nhx-2, acd-1, smf-1, ucp-4, smf-2
